# Mitoglitazone

Organism: Homo sapiens
Source: Probes & Drugs

Targets (8):
- MPC1L (mitochondrial pyruvate carrier 1 like): inhibitor; biochemical pActivity 5.57
- INSR (insulin receptor): modulator
- MPC2 (mitochondrial pyruvate carrier 2): inhibitor; biochemical pActivity 5.92
- CYP2C9 (cytochrome P450 family 2 subfamily C member 9): biochemical pActivity 4.66
- MPC1 (mitochondrial pyruvate carrier 1): inhibitor; biochemical pActivity 5.89
- CYP2C8 (cytochrome P450 family 2 subfamily C member 8): biochemical pActivity 4.58
- PPARG (peroxisome proliferator activated receptor gamma): biochemical pActivity 4.65; cellular pActivity 6.18
- NCOA2 (nuclear receptor coactivator 2): biochemical pActivity 4.58
